RNA polymerase II promoter clearance (GO:0001111)
Homo sapiens, miEAA, GO Annotations indirect mature

microRNAs (68):
hsa-miR-424-5p, hsa-miR-570-3p, hsa-miR-101-3p, hsa-miR-548ah-3p, hsa-miR-548x-3p, hsa-miR-664a-3p, hsa-miR-545-3p, hsa-miR-548l, hsa-miR-548j-3p, hsa-miR-548am-3p, hsa-miR-195-3p, hsa-miR-6794-3p, hsa-miR-15b-5p, hsa-miR-548n, hsa-miR-1911-5p, hsa-miR-548ae-3p, hsa-miR-600, hsa-miR-329-5p, hsa-miR-6838-5p, hsa-miR-5589-3p, hsa-miR-548aj-3p, hsa-miR-8081, hsa-miR-3659, hsa-miR-505-3p, hsa-let-7e-5p,
hsa-miR-140-3p, hsa-miR-155-5p, hsa-miR-200a-5p, hsa-miR-5089-3p, hsa-miR-3065-5p, hsa-miR-574-5p, hsa-miR-16-5p, hsa-miR-16-2-3p, hsa-miR-548aq-3p, hsa-miR-5700, hsa-miR-181b-5p, hsa-miR-30a-5p, hsa-miR-4804-3p, hsa-miR-7159-5p, hsa-miR-452-3p, hsa-miR-375-3p, hsa-miR-103a-3p, hsa-miR-6869-5p, hsa-miR-5186, hsa-miR-195-5p, hsa-miR-10a-5p, hsa-miR-4758-5p, hsa-miR-1238-5p, hsa-miR-6790-5p, hsa-miR-15a-5p,
hsa-miR-5692a, hsa-miR-504-3p, hsa-miR-124-3p, hsa-miR-552-3p, hsa-miR-4773, hsa-miR-8055, hsa-miR-497-5p, hsa-miR-3944-5p, hsa-miR-5582-3p, hsa-miR-20a-5p, hsa-miR-520d-5p, hsa-miR-4495, hsa-miR-33a-5p, hsa-miR-130b-3p, hsa-miR-200b-5p, hsa-miR-4658, hsa-miR-708-3p, hsa-miR-524-5p
